Factor: STAT1 (signal transducer and activator of transcription 1) (part 1 of 9)
Species: Homo sapiens
Database: GTRD 20.06
Method: at least one ChIP-seq meta-cluster of the factor in the promoter, -1000 to +100 bp from the transcription start site

Bound genes (24359):
NGLY1, LINC02735, SRGAP2C, IFT80, COX5A, RNU6-399P, P2RX6, WSB1, ZNF607, OR5G5P, MILR1, ENSG00000249495, PMPCB, ISCU, NT5M, ENSG00000283580, ENSG00000240180, ULBP1, IGF2BP2, USP45, CCDC7, LINC02901, ZNF432, ENSG00000267383, PRKCD,
NEMP2-DT, CHMP1B2P, HS6ST1, CDH26, ENSG00000257531, KMT2A, ZNF646, AL365204.2, WAPL, LOC124904695, HSD17B11, DNAAF1, GPR85, ENSG00000254114, ZNF552, KATNB1, CES1, KRABD1-AS1, ENSG00000226942, ARHGAP31-AS1, NBPF11, LRG1, AC114488.3, ENSG00000274717, DIPK2A,
GCN1, OR10J7P, CNTROB, ENSG00000259827, LURAP1, ACOT7, ARL14, BAG5, SETP11, KLHDC2, R3HDM1, PNMA8B, AC104316.2, HFE, KRT41P, PRKAG2, AC132217.1, EFCAB7, ALCAM, KAT14, NANP, TWSG1, SNX3, MED6, TMEM53,
SPATA2, YIPF5, MYBPHL, AC092802.2, ZFP69, MST1, AL590666.1, ENSG00000281162, ZNF781, ITGB8, LOC124905166, MAN2C1, EFHB, ENSG00000242209, ENSG00000260992, ENSG00000254979, CDKN1C, MTHFR, TACR2, BLNK, WASF3, AP5M1, LINC00665, ITGB1-DT, H2BC17,
TWF2, CDH2-AS1, ENSG00000265451, MRPS26, ENSG00000253496, DEPDC1B, RAD18, SLC1A6, ENSG00000237301, ZNF784, MED17, AC132192.1, AARS1, FKBP14, ENDOG, PHC2, GNPTAB, CEP76, ENSG00000278020, ADCY4, ENSG00000228404, CT70, TMPRSS6, TCTA, MMADHC-DT,
LINC02653, LRP10, RN7SL672P, ELAPOR1, NSUN5P2, WDR24, VPS29, NRGN, ENSG00000273724, ZNF174, RNA5SP113, SH2D3C, AL590787.1, PMF1-BGLAP, BRWD3, CSE1L-DT, RBM12B-DT, POLR3F, TMA7B, WHSC1L2P, ZBTB25, PSMD1, AL161729.4, MYO7B, MIR34AHG,
MIR4999, MYOM2, ENSG00000233588, LINC03015, EML5, EXTL1, ATG7, ADAM2, XTBD1, AP3S1, ENSG00000281501, LOC102723323, ENSG00000176912, AL356289.1, HLA-E, RAB11FIP1, ENSG00000279988, RAB34, AP001595.1, ZNF670-ZNF695, GSS, SBSPON, MIR4795, AL691515.1, ENSG00000280233,
NDFIP1, ENSG00000235910, HNRNPA1L3, SH2D6, SLC18A1, LOC100130612, ZNF569, RPL7AP60, ARHGAP27P1-BPTFP1-KPNA2P3, BNC2, ABCC4, INTS13, GATA3, PRAG1, PUS7, AL136985.1, PARP14, TIRAP-AS1, LGALS3BP, ENSG00000255059, AP005131.2, TRIM21, ENSG00000283229, TRPC7, ENSG00000154874,
SLC7A5P1, ENSG00000257921, SDHB, ENSG00000272888, YTHDF3, ARHGEF3, AL592071.1, SLC30A6, CIAPIN1, YPEL3, EPHB4, AL356387.1, RPL7P33, BRCC3, CATSPERG, RUNDC3B, SMIM12, USP46-DT, TMED7, DEK, ENSG00000224916, FUT1, SNF8, SEPHS1, ENSG00000236323,
SCAI, ENSG00000249406, RALBP1, MRPS30, HEIH, LINC02268, SEC22C, DOCK8, ENSG00000237631, GRINA, STYXL1, OSCP1, ENSG00000279048, RPL13AP, ENSG00000279277, RN7SL748P, SNTG2, PGM2, AC005944.1, ENSG00000279976, KDM4B, ERVV-1, KIF20A, GNPTG, CALCA,
RAB11FIP5, SNCA, ITGA3, TFAP2D, LINC02733, PPA1, DCAF11, SLC25A40, LINC01777, ADD3-AS1, NXF1, GTPBP2, MTND5P18, GCC2, MTND5P6, AC007834.1, ANKRD34C-AS1, GACAT1, PDPR2P, NAA30, ENO1, FBRS, LOC100131465, MIR7702, AC079447.1,
GRID2IP, KMT2D, AC069185.1, SNORA14B, GJA1, PTCH1, PMF1, COMMD1, DNASE2, TESMIN, ENSG00000237436, HISLA, FAM240B, B3GNT5, NRAS, ZNF490, TXN, ENSG00000261575, ZDHHC21, EIF1P4, TRAPPC13, CRTC3, SGSH, WFIKKN2, CCDC88B,
ALPK2, ENSG00000251537, ENSG00000269107, ARB2A, RNU6-299P, THADA, ENSG00000229016, PEF1, GRWD1, GRSF1, HHLA1, AK4P5, ENSG00000213197, ENSG00000262728, TM9SF2, DRC7, ZNF396, FRYL, GNPDA1, AC007036.1, WDFY3-AS2, RNY4P7, AL133410.1, IRX5, PGS1,
PCM1, PCDHB8, ENSG00000225099, ENSG00000257390, NATD1, SERPINB8, PIH1D2, TRPM6, DENND2C, MRPL11, RNU6-532P, SLC26A7, DMRTA2, ENSG00000183514, ZBTB39, B4GAT1-DT, ENSG00000254065, SIN3B, H4C2, CENPB, IRF2BPL, MIR885, ENSG00000272446, MTM1, LRIG3,
ARHGEF39, ENSG00000280417, POLA2, ENSG00000227236, PTGES, PREB, APOL3, EIF3J-DT, TMEM254, ENSG00000224579, TESPA1, ENSG00000158169, ENSG00000225169, SNORD42B, MSANTD2-AS1, ARL15, APTX, SENP7, AL365436.2, RNU5D-1, PCGF1, ZNF717, AZIN1, FTSJ3, ADAT2,
RYR2, NEO1, ENSG00000259288, FNDC5, LOC124900558, AL031587.2, MIR7850, PSMB4, MFAP1, SEPTIN7-DT, ATP6AP2, POLD1, TMEM167B-DT, DUSP4, PMP22, TMEM63B, LINC02118, TK1, DUSP11, ALPI, IMPACT, LINC02366, ZNF850-DT, ERV3-1, PHF21B,
AC010997.2, AL450267.1, TTC39B, ARCN1, DNAH1, ATP5MF-PTCD1, AL109807.1, GNPNAT1, RRAD, POLG2, WDR70P1, AC017076.1, TMC8, SNCG, OBSL1, RFNG, MYNN, NFAT5, ENSG00000238123, MDM4, NAF1, ENSG00000275688, DDO, KPNA2, AC079336.1,
CIBAR1, AC105150.1, LINC02912, RPL35, AC018553.2, PDE6D, CFD, CRYBG1-AS1, EPHB6, UNK, ENSG00000260123, ATP5F1C, TEKT3, MAFG, VCP, ERBIN, SLC25A24, SART3, OPRL1, TMEM87A, E2F3-IT1, ESRRB, P2RY8, SIPA1L3, ENSG00000254436,
PDCD4, FKRP, CRTC2, AP1S1, ACVR1, ZNF547, VPS13D, LRGUK, C6orf58, POLRMTP1, ADAMTS9, PPIEL, INPP5K, NDUFA7, SMIM33, PHF20, CTXN2, ZSCAN25, CCL25, ENSG00000258446, NUP214, ENSG00000235166, GAS2L1, METTL8, RUNX3,
DEXI, UBE2Q1-AS1, BSG, ZSCAN18, TMX2, DEPDC7, SMOC1, HSPA2-AS1, MYO1D, PODXL, ENSG00000237609, GADD45G, BCS1L, ZNF692, RNU7-140P, AMPD3, SIAH2, ENSG00000243491, MAP9, ZNF652, TMOD1, SLC4A2, ZFHX2, RNA5SP155, PRDM1,
KRT223P, ILKAP, N4BP2, ENSG00000237158, CCDC126, SLC30A4, SH3GLB1, PTPRR, SLC51A, LINC02749, PIWIL1, TLN2, BICDL2, HCLS1, UBFD1, F5, APOA2, RNF146, PROM2, MCF2L2, PRKN, GTF3C4, FMO4, AARSD1, AL512625.2,
DR1, TIMM10B, NEK2, CUX1, LOC105370777, PIK3AP1, NADK2, AL080316.1, ATP23, PAH, UEVLD, FAM110B, LGMN, SNORA64, TRIM68, LRIF1, PINX1, ENSG00000231728, RTN4RL1-AS1, CCL23, NDUFB11, KDM7A, ENSG00000232050, CPQ, COL11A1,
LINC02274, MRPS31P5, PRDM5, ZNF600, ENSG00000248101, AC006213.4, DEFB133, NFRKB, ACSF3, RN7SL111P, LHFPL1, LINC02518, MAPK14, R3HDML-AS1, ENSG00000260479, TMEM248, ATXN1, CD36, SLC25A5, LOC105377155, C1orf21, ARL2, CCL15, AC109322.1, AC116021.1,
SNORA54, ENSG00000243593, PCDHB7, H2BC11, MED15P5, RPS6KA4, RIPK3, POLR2K, RADIL, OCLN, KIF18A, LMBRD1, CTB-30L5.1, ENSG00000279322, B4GALT3, PRDX6, AKT3, AL021578.1, ZP3, LOC283683, ENSG00000234509, HNRNPA1P45, MT-ATP8, LINC02764, LOC100422013,
DHX38, SPINK5, GPS2, PHACTR4, AC245052.1, GCNT1, CEP85L, RNVU1-27, AMFR, NEK3, ROCK2, APOBEC3F, ENSG00000274798, CYB5R1, CHMP6, ENSG00000249679, ZC3H3, TRGV5P, AC008525.2, LOC105374780, MYL12-AS1, AC005972.1, NLN, TMCO1, CD72,
ENSG00000239899, SEZ6L2, GP5, BTNL3, CDC42, AC009159.1, AC002310.2, SEMA6D, ENSG00000237193, GRK5, AC090948.2, POM121L12, AC092720.1, EIF1AX, ENSG00000247903, EVPL, BATF3, CLCA4, NOL11, ENSG00000279246, RPL7P3, GARNL3, UNC45A, STT3A, GRHL2-DT,
ENSG00000253882, ANO4, LINC02829, MRAP, FOCAD, ZC2HC1A, AC118755.2, ENSG00000251296, BOLA1, HOTAIRM1, WSCD1, SNORA50C, AP001269.4, BLOC1S5-TXNDC5, PRR4, CMPK1, MGME1, TCN2, MIR1322, ARSG, ZC3H14, SLC25A32, ODAD4, SLFN12L, RPS12P13,
AC004895.1, BZW1, ALDH1A3, SPAG7, TM7SF2, CCDC107, EML4, LOC101927572, EPM2A, MTREX, AC243571.2, LOC100422685, TBC1D22B, TARBP1, ENSG00000275674, ENSG00000249069, CCDC142, TLE7, REV1, AC006960.3, DNMT3B, SNX16, SMARCB1, MIR4527HG, ADAR,
ENSG00000282111, LRIG3-DT, WDR43, GGNBP2, CFAP36, LIPC, ENSG00000253819, FRMD6-AS1, AC009560.1, MIR194-1, ADCY9, CZIB-DT, ANKRD11-AS2, APOL2, ICAM4, ENSG00000223118, CNTLN, NEK8, PCYT2, MMP19, SPACA9, AL022323.3, AC016738.1, STEAP3, ENSG00000259918,
THAP2, OASL2P, SDHD, ATP2A3, IL7, ENSG00000233858, ZNF772, AL390254.1, ZNF418, SLC38A6, LITAFD, HTR3A, TTC16, SEMA4C, MRPL10, ENSG00000226401, LINC02404, PDHX, TP53BP2, KMO, TLDC2, QRSL1, ENTPD6, MFAP4, AC124283.1,
RUNX1T1, ID1, GPR4, SNX30, FZD5, EDEM3, LINC00114, ENSG00000236439, PCDHB2, LYLDT1, ZBTB16, METRNL, PPIH, SNX10, SEC24B, SATB2, MRFAP1L2, ENSG00000274245, SIRT1, FBXO11, GBX2-AS1, ENSG00000279748, ENSG00000260702, LIN28B, ENSG00000267530,
GAPDHP55, LINC02076, YOD1, RN7SKP276, ENSG00000276678, BCLAF1, AL691403.2, OR10A2, CD99, PLA2G1B, WDR49, TLR5, ASTL, HAUS7, ENSG00000271888, ENSG00000249888, ENSG00000259148, PSMB8, SAMD5, SH3RF2, ENSG00000279567, AC010327.5, PSMD14, ENSG00000151611, ZC3H12C,
ZNF93, CCDC162P, ZNF134, AP001172.2, HSPA13, EHD2, OLFM3, PPT2-EGFL8, SLC60A1, PIGX, PRC1, RIPOR1, DLEU1-AS1, AC233992.1, DNAH6, UHRF1, ENSG00000265342, RN7SL684P, CCDC149, PPP4R3B-DT, AC018653.3, ENSG00000277129, TRIM4, PSMD4, NT5DC2,
SCARF1, OR5BC1P, KCNK12, SNORD54, TEX29, LINC03235, CASP4LP, MIR4693, ENSG00000253889, ENSG00000226014, CTNND1, FRG1BP, GRIP2, ENSG00000259788, AL355310.3, MAP3K13, LYPLAL1, RASSF3-AS1, SUMF2, RNU6-915P, BNIP3P44, ENSG00000276141, DDX46, RNU4-73P, ENSG00000220370,
AC128687.2, PDZRN3, ENSG00000224771, SELENOM, ABCG1, PRMT2IP, EYS, MKRN1, EPSTI1, CELF4, TENT5C-DT, AC027601.4, EPB42, CSDC2, ENSG00000271086, BRAP, ENSG00000227671, GPNMB, USP13, IMMT, RIPK1, ITPR1-DT, RNA5SP257, OR6P1, NOL12,
PPP1CC, DENND2D, ENSG00000263917, ENSG00000259195, CDC34, AC079054.1, ENSG00000279935, ZNF576, AC027307.1, ENSG00000243939, RNU6-1325P, C15orf40, FFAR3, PPP4R2, CLEC7A, ATG9B, MRPL41, TRAJ17, RNU4ATAC2P, ENSG00000224043, LOC100996660, MIR4458HG, LINC01692, MIR4524B, PPP4R1,
ENSG00000227532, TTC8, ENSG00000283376, ENSG00000264340, SRSF2, ENSG00000268975, EXTL3-AS1, PDIA3, AC142472.1, VAV1, ENSG00000253227, RDH11, LOC124904669, ATG14, VDAC1, RAB12, ZNRF2, UBR2, DDX11-AS1, B4GALT6, ACTR3C, ABCB8, AC108134.2, POFUT3, ENSG00000238290,
ENSG00000275800, SCRN3, ENTREP2, AC079171.1, PIN1-DT, STK40, ENSG00000281311, GTF2A1, TTC13, SEC61A1, ENSG00000216775, MPEG1, STXBP1, LOHAN2, TMEM185A, ZNF891, ENSG00000278952, C9orf85, AC016717.1, RSF1, AC073864.1, KIZ, LOC124900490, DOK3, RABGGTB,
MTSS1, MTCYBP40, GAS2L1P2, ENSG00000279143, ENSG00000226523, MOCOS, LRFN5, PCOLCE2, ZNF764, AC004943.1, ENSG00000224467, ENSG00000186184, KLF3, ENSG00000267352, DORIP1, OR10J1, ENSG00000251513, PPCS, AC018695.6, PORCN-DT, AL031670.1, ENSG00000239969, ENSG00000270604, ENSG00000234688, GLA,
SOX6, SNHG1, BUD31, LDHD, KAT2B, ITFG2, ENSG00000280717, ZFP82, LOC101929308, CGRRF1, BTG4, ENSG00000264388, RPN2, NRAD1, GCLC-AS1, LINC00189, ENSG00000279489, LINC00485, AC009486.1, EPS8, AL132801.1, ENSG00000278513, ENSG00000278638, SPTBN2, TAMALIN,
PDXP-DT, PRDX2, RASGRP3, LRIG2-DT, ENSG00000258503, PKIG, CSF2RB, ENSG00000258142, ENSG00000200084, UBE2D3, PAGR1, GSG1, LOC105369187, MIR4521, PHF12, ENSG00000177770, SLC3A2, KDM4D, LINC01362, FANK1, LMX1A, SNRPA1, ZFHX4, HPS6, ENSG00000234233,
UMODL1, AP001178.3, CFAP161, ENSG00000267990, LINC02756, QTRT2, LINC03065, SDCBP2, SLTM, CHRNA6, CYTH1, ABCF1, HASPIN, JUN, SLC22A5, ATP6V0A2, AC100793.2, FYCO1, ENSG00000226976, DNAJB13, JADE2, PRKAB1, SMARCAD1-DT, FBP1, AMBRA1,
MICU2, DCPS, EIF2AK1, BET1, KLKP1, RXFP4, HEPN1, AP003059.2, AC002094.2, HEXIM2, BARHL1, MYBPH, PTGER2, FBRSL1, FAM133GP, AC091027.2, WDFY2, ENSG00000279065, ENSG00000254213, MIR1237, ENSG00000279430, GVQW3, OR7G3, KRTAP10-9, XAF1,
SNORA7A, MLC1, ENSG00000227055, ENSG00000227755, NDUFAB1, FOXD2, ENSG00000233081, MYL11, RPAIN, ENSG00000251483, LINC00707, EOLA2-DT, ENSG00000235513, HBQ1, PLD6, MED10, ENSG00000255121, RPS18P6, DEPP1, CACNB1, SCAF1, PRAME-AS, NUDT4, LCA5L, ZNF200,
C21orf91, LRRC14, MRPL12, PPID, PIH1D1, AC068790.5, UNC13A, CACTIN-AS1, AMN1, ENSG00000279393, SRRD, AL356310.1, CWF19L1, SESN3, NAALAD2, CIMIP4, LINC02873, JAGN1, TANK, LRATD1, ENSG00000176923, LINC03051, AC024361.3, GSR, ENSG00000215493,
SERPINA10, ERGIC2, SLC47A1, CD8A, ZSWIM3, SNX1, MED11, CATSPERD, PSMB5, GPATCH2L, BLTP3B-DT, ENSG00000250519, LCE3A, ZNF16, PWP2, CCT5, TYROBP, LINC01684, NOL10, TP53, SPINT2, LOC105376219, POLD3, HERC5, GSDMD,
LZIC, RNU6-556P, IHH, TPCN2, ENSG00000254976, SCML2, ADSS2, ABLIM3, CLP1, SBNO1-AS1, PBX2, AL359636.1, PNKD, BDP1, MED28-DT, LINC00160, AC015936.2, AC131391.1, RN7SKP179, METTL16, GEMIN2, CFLAR, PRRT2, SRP68, NEURL2,
CAPN9-AS1, GNG10, ATXN8OS, ENSG00000226314, TMEM170A, ENSG00000244255, ENSG00000232618, MIR609, CD82, MRPS14, AAGAB, DRC3, CNOT10, FARSA, PPP1CA, NCAM1, ZNF594, ACTR1B, U2AF1, MRPS12, COIL, POTEA, ENSG00000237352, CEP15, FRMD4A,
STXBP3, RNF141, NDUFB9, SNX15, RNU6-821P, SLX9, SLC39A4, ENSG00000230322, ENSG00000250933, ENSG00000277718, MASCRNA, SLC25A43, EIF5, LINC00243, AF124730.1, AC015722.1, CDHR1, ANKMY1, TM9SF4, MCCC2, AC005288.1, DNAJC16, DHH-AS1, ENSG00000227753, SAXO2,
ENSG00000233581, RUVBL1, USP50, PSRC1, CAPG, DPP4, RAD9A, NTMT1, ZNF419, C7orf57, SLC17A8, AP001020.1, EPHA5-AS1, ENSG00000239203, RNU6-639P, ENSG00000248807, RPL13P5, ZFYVE27, PLEKHM2, ENSG00000267624, ENSG00000278330, AC009309.1, PRODH2, SMC1B, ANK2,
CSPP1, MIR184, TMEM101, GPR141, RNF169, PPM1L, BBLN, ZNF786, UBN2, BAALC, KPTN, TEDDM1, ZNF56P, EDF1, GBF1, LOC105372725, G6PC3, RNU6-1257P, CGA, UBE2C, RNA5SP72, ZMYM5, IL15RA, ENSG00000225098, EXT2,
TRPC2, TMEM63A, ENSG00000279266, CPB2-AS1, BRD2, UBE2L6, C9orf72, CTTNBP2, AL360182.2, PAFAH1B3, PLXND1, RBFOX2, LINC02614, SNCAIP, LMTK2, TBXA2R, ATXN7L3, ENSG00000255166, RPS27P27, MOB1B, TRIM16L, PIERCE2, LASP1, ZNF461, CLCC1,
AC092059.1, NFIL3, AC018904.2, ARMCX3, ENSG00000279931, G6PC2, AC010624.2, MIR4273, AC106028.4, AGBL5-AS1, POF1B, RN7SL521P, LINGO1-AS2, RNF187, LINC01290, ENSG00000267001, METTL5, TTBK2, SQSTM1, ATP6V1B2, MTCH2P3, FAM193A, ATP5ME, EHMT2, STIP1,
LOC124904441, ZNF22-AS1, SOCS7, ABHD11, DCAF8, CCND2, AC103591.3, IPMK, ENSG00000273719, CNOT2, HHIP, AC007405.3, TIPRL, ITPR2, CACNG6, CTSBP1, PALLD, C1QA, N4BP1, UBE2E2, GRM5, LRRC8B, SH2D2A, DHDDS, RFWD3,
ENSG00000271200, ENSG00000280412, ISL2, RETREG1, HES7, SP100, PTS, SESN2, CCR7, TMEM108, ENSG00000272645, ENSG00000219702, LINC01260, SPTAN1, NEIL3, HYKK, SSH3, AP003025.1, AC015712.1, RNU5F-7P, CYP4F3, ELF4, SLC22A6, GLYR1, SACK1A,
BID, PGAP3, AC109464.2, LOC101929577, ENSG00000236333, LPCAT1, C11orf68, CYP26C1, ENSG00000235408, CTSA, ZBTB32, SNORD2, GH1, GRHL1, PIERCE1, MIR200C, LRRC8A, ENSG00000267312, LRRC23, TMEM67, KDSR-DT, ENSG00000227799, PLXNA3, PCBP1-AS1, PCDHGC3,
HLA-DOA, VCAN-AS1, POLR2H, TMEM94, DRC12, GDAP1, IL17A, TMEM154, PPIE, GOLT1B, ENSG00000258404, TACR1, COL4A5, SYNPO2, PC, FEM1C, ENSG00000255331, CRABP1, ENSG00000234315, AC090844.2, BICRA-AS2, LOC124901990, FAF2, PDXDC2P-NPIPB14P, RNU6-842P,
LSG1, HLA-DOB, PRAMEF12, TRAPPC2, GFUS, HSD17B3, GPM6B, DDX19B, CA1, TIFA, ENTPD7, CLCN5, LRRC37A5P, HSPBAP1P1, TRAV13-2, RNA5SP289, CCDC146, ENSG00000231364, HOXC4, PPT1, RNU6-826P, ZSCAN1, ZNF24, MIR4314, MIR126,
ENSG00000258658, TP53TG1, TERLR1, ABCB6, TET3, ENSG00000255267, ALG14, ITPRIPL1, ENSG00000205360, NOL4L, TBC1D10A, LINC00304, PAPOLA, OR8B6P, CRYGS, BOP1, POLG, ENSG00000237173, FGF11, WEE1, CDON, GTPBP1, ENSG00000267737, FCGR1CP, AC012065.1,
CLSTN3, AC005920.1, GDF2, LINC01198, LINC02131, ENSG00000250629, UBE2WP1, S100A1, CLCN3, METTL21EP, PABPC4, LILRP2, LHPP, LINC00222, ENSG00000267526, ZNF559-ZNF177, CRYZL2P, DAB1, CDK19, MTSS2, ZNF480, AP2S1, CCDC186, SNRPF, RNASEH1-DT,
APBA2, KIF18B, NGEF, CD52, SOX8, PABPC1, MYSM1, NAT9, ENSG00000237126, TEDC2-AS1, ENSG00000278388, ENSG00000254943, FNBP1, P4HA2, AC009509.2, POLR3A, ENSG00000265179, MED20, RPL27P7, ZFP30, TIPE3, EXOSC5, OPA1, RAB35, ENSG00000231471,
RHOT1, VPS37B, LINC02997, PDHB, TEAD1-AS1, ENSG00000223804, ZNF181, IRAK1, ENSG00000250666, ENSG00000272562, DNAJA4, ENSG00000206120, APOBEC3D, ISCA2, PTP4A3, TMEM131, ZKSCAN4, SHCBP1L, ZNF708, NINJ2, MET, MTIF3, SIRT3, TM4SF1-AS1, SCN7A,
MISO1, TEX264, ENSG00000249599, AC068831.6, CAPN1, CRACD, LOC124900312, TANGO2, SPAG4, SH3BGRL3, ENSG00000226509, NBPF26, LRRC32, LCAT, DNM1P46, PTCD1, LRPPRC, LOC124904972, RN7SL391P, LINC00552, YWHAE, ENSG00000227438, TMEM250, TYW1, AL135908.1,
THPO, TBC1D24, ENSG00000224968, TPM1, HMGXB3, BCL9L, TAOK2, TMEM135, ENSG00000280221, AC004542.1, ENSG00000278962, ANXA8, PCNX4, HAR1B, NUP107, PTTG1IP, DZANK1, ARHGAP28, AGBL1-AS1, ZNF619, KDM2A, MRPL55, CYP2W1, DANCR, ZNF81,
ENSG00000237398, AL121894.2, ACSM2B, NKX2-1, CAPS2, FAM131B-AS2, USP15, OTUB2, RNASEL, RNU6-1244P, ENSG00000229388, ZNF219, PCGF3-AS1, IQCN, TSGA10, ALYREF, ATP6AP1, NCS1, JMJD7-PLA2G4B, TRIM31-AS1, TLR6, AP002768.1, LPXN, RPS15A, ANAPC1,
TMCC3, CASS4, MYL6B, MKNK2, RNF34, PHRF1, GALR3, MT1F, AC079610.1, RNF19A, TMEM25, ENSG00000269533, DCAF10, ENSG00000228791, ZNF700, LAMA2, NPTX1, LOC124900207, SCIMP, GOLGA8B, AL023806.1, SUV39H1, AC005828.2, FEM1B, HCG27,
SMIM35, FASTKD5, AL022313.2, INPP5F, ATP2A2, ENSG00000248015, AL645608.7, FBXW11, CD276, BTBD18, CLK2, LOC124907725, OGFOD2, EHHADH, OR4G4P, MIR5093, UBR7, ENSG00000271919, SFXN1, CARD8-AS1, TFCP2L1, CZIB, MACF1, TMEM191A, GTF3C2,
COPS5, PANX3, THAP3, EFCAB11, ENSG00000182347, USP16, PLXNB2, ZNF44, NFU1, AL513314.2, ENSG00000260475, ENSG00000254929, DNAAF8, AL357172.1, RP9, RIT1, LOC101928924, ENSG00000279429, IRAK2, DYNC2H1, AC012467.1, RAB17-DT, SNORA23, AC009743.1, ENSG00000234535,
ENSG00000218582, SLC25A51, KRTAP5-14P, FBXO22, VSIG10, NKD2, DNAJC14, ADTRP, LINC00937, BEGAIN, RBM15-AS1, MBOAT1, ENSG00000254860, BNIP3, TRIM65, MT1E, ENSG00000267337, ENSG00000254195, HINT2, PSMD11, U73169.1, SNED1, AP003068.1, ENSG00000256164, ENSG00000265799,
AC009495.3, ENSG00000258790, U2AF2, ENSG00000234206, HSF2, CWC15, AC090337.1, DCTD, DOLPP1, NELL2, FOXK1, COL25A1, ENSG00000225018, CEP290, MARCHF6, RPL37P7, COX6C, RAPGEF5, MRPL14, TMEM182, NUP205, MFSD11, RAB14, RNA5SP259, PHF21A,
AGGF1, PSTPIP2, FAM163B, MTCO1P5, NFKBIL1, SNX5, PI4KB, ENSG00000213025, MTPAP, ZNF222, UGP2, LOC105375977, PTGDR2, GASK1B, AC087388.1, CRYGB, LRRC75B, SSBP1, GTF2B, ENSG00000272081, CD81-AS1, ENSG00000256500, CRLF1, ENSG00000225842, MACO1,
SLC24A3, MIDN, PNMA1, CCDC140, ENSG00000261420, TEC, XPNPEP3, ENSG00000280138, SUSD6, LOC101927377, ENSG00000279637, RGS19, NFXL1, ENSG00000226659, HLF, SFN, PCDH15, CR559946.1, CARMIL3, L3MBTL4-AS1, MST1R, ACAP3, SEL1L, RPL37A, AKAP12,
SNX29P2, MIR4662B, KRT76, MIR561, DPAGT1, ENSG00000271302, PDE7B-AS1, ENSG00000268711, PFN2, CYP4F11, LRRC3C, MAP7, USP17L18, ENSG00000254537, RPL13AP22, Z97653.1, MYBL1, SLC9B2, EXTL3, CARD8, RPS9P4, GJB2, ENSG00000267750, RNU6-797P, EIF3E,
LLPH, ENSG00000271727, PNPLA7, PTPN11, PPFIBP2, C22orf23, C17orf113, TRIM67, ENSG00000259013, CDK13, ENSG00000258956, GAPDH, AL691432.2, RBBP8, ABCA7, AC087565.2, AC021016.3, ENSG00000273257, NIFK, NBR2, TNR, FHOD3, ATPAF1, SMARCAD1, RABGEF1,
HAUS5, LOC105372558, FAM217B, LINC00339, RAD21, GPR143, AL450468.1, GABARAPL1, CDR2, PCNX4-DT, THAP10, LINC00570, ZDHHC4, ENSG00000259238, ENSG00000235361, C19orf53, RAVER1, GTF2IRD1P1, MIR200CHG, PIM1, MIR5091, STARD8, SCLT1, MIR7973-2, KCND1,
UNC93A, C3, AC082650.1, MRFAP1, FKBP9, OLA1, CDC26, ITPKB, LINC01625, ENSG00000271536, ENSG00000111780, NEIL2, SFT2D3, ENSG00000260018, TMEM106A, QTMAN-AS1, CABYR, SLC25A6P1, MIR5009, DDX3X, MYOZ3, AC003101.2, ENSG00000274116, ENSG00000178734, MRO,
KRTAP25-1, CRIPTO3, MANEA, MCOLN2, KIFC2, KIF7, CELSR2, ENSG00000261886, CDC14B, GNL1, FOXA3, AL390866.1, ATP5MC3, ENSG00000258224, NUDCD2, RSPO2, RNA5SP459, AC026341.1, GLUD1, SIM2, LIAS, AL021707.7, BICRA, ENSG00000257129, ENSG00000250309,
TBPL1, AC023449.2, PFKM, ENSG00000230807, TRMT9B, ENSG00000228323, ENSG00000241456, ENSG00000214439, PON2, ENSG00000111671, RCAN3, PTPRU, PYCR2, VTN, LINC03140, ZNF141, USP44, CEP135, ZNF774, TMEM186, MICALL1, RNU6-438P, MRPL39, BRCA1, RPP30,
AC100844.1, ENSG00000283332, MIR5708, HORMAD2, AC005342.1, LYL1, DECR1, ECHDC2, KLHL3, STAM-DT, LOC388282, CEACAM7, ENSG00000266943, BRMS1, STAT3, AC127522.1, AKIRIN1, ENSG00000258748, WDR88, LOC105371773, ENSG00000278400, MIR217, PYURF, L3MBTL2, MLYCD,
SPINK4, TPPP3, AP003467.1, YPEL3-DT, DHRS4-AS1, SPG21, CCNJ, OR10H2, CIMIP5, CEP70, IER3, ACAD11, OSCAR, LINC02744, TNFRSF6B, TMEM164, SLC71A2, AL031733.2, AC012103.1, AC134682.1, YBX1P4, AK3, ZBTB4, LOC124904553, BORCS5,
HSD17B6, IER5, MXD3, UQCR11, DUT, ZNF761, C8orf88, PSME4, PPARGC1A, PPP1R7, ENSG00000279584, TUFT1, LTN1, ALS2, PTBP2, PRR14, H1-5, MGP, FLI1, DAGLA, TRIM61, SNTB2, ENSG00000279066, ENSG00000261628, AC078909.2,
SLC6A9, EGR4, GFM2, AC010997.3, DENND5B, ENSG00000253698, TTYH2, GNAI3, AL049840.6, LOC124900193, LAG3, ENSG00000266304, ATG4C, FAM114A1, CASC3, DKK1, FRG1HP, ENSG00000226819, RNA5SP164, PRKCE, ENSG00000270347, LINC02139, MAP4K2, HNRNPM, SIN3A,
ENSG00000279198, EFNA1, ENSG00000229539, DBNDD1, ZNF132, ENSG00000213587, AC073476.4, ENSG00000268889, INSR, COL6A6, ZNF221, GSDMC, LRRC43, TRIP11, ZMIZ1, TUBB4BP5, IRF5, AC074044.1, IL17RD, TREML1, AC006449.2, EED, ENSG00000255517, GRIP1, ENSG00000277143,
GLRA3, ACHE, GSDME, ENSG00000279951, OR2M1P, GABARAP, CWC22, IL6R, RNU6-433P, FHL3, CYB561, LINC01433, CBX3P2, SLC25A17, EML1, PCYOX1L, TAGLN2, GPD1, HEMK2, PLCE1, ZNF273, PDCD2L, ARHGEF11, RNF183, RAB26,
BICRAL, VN1R18P, ENSG00000223575, ENSG00000265818, ENSG00000258999, APBB1, PARD3B, DNAH8, NPW, PLEKHA5, RRM2, MAX-AS1, TRIM69, TCF7L1-IT1, LOC390332, ENSG00000229497, CA9, ENSG00000230695, MAT2B, ENSG00000275414, SGSM3, AC004771.3, CCDC146-AS1, ZUP1, HOXD3,
DIPK1A, PMS1, SSX2IP, ABCE1, MBP, LINC02303, DDX1, ENSG00000215464, PRDM10, RNU6-95P, SEMA4D, LOC124900448, SRP14P2, ENSG00000260735, COPS6, AL442071.1, GUK1, DUX4L17, ENSG00000233117, UCKL1, RN7SKP258, MIR3659HG, DSCAM, CLUHP3, MCC,
H2AZ1, EXOSC2, SLC25A47, C8orf58, IFRD2, CASP9, CGN, ENSG00000203709, CHML, ALKBH5, SMG1P5, ITGA4, LINC02784, LINC02965, WDR90, SLC25A15, ARHGEF10L, SYNC, HPS3, SMU1, NUMA1, SLC24A2, ENSG00000258982, MYO1A, LINC02285,
BRINP2, ENSG00000231005, P2RX3, ENKUR, RGS17, ENSG00000228146, HSPB9, DEGS1, ARMH1, RBSN, ENSG00000227938, HSD17B14, AKR1C3, ENSG00000256108, MATN2, LRRC37B, IFRD1, ENSG00000268560, SHANK2, LOC105374308, GADD45GIP1, RBM20, AC007637.1, PGAM1P5, PRR3,
ENSG00000229598, RB1, SCAT2, ANKRD19P, PTPRN2, GCNT3, RPL17P27, SNIP1, SCAMP5, AC087623.1, GALNT9, FGF14-IT1, AXL, EEF1B2P5, EMC1-AS1, LOC124900531, AC055736.1, LINC01703, CMC1, MIR147A, MTNAP1, LTBP1, FCER1G, PCDH10, ENSG00000185168,
ITSN1, RPL23AP20, RNU6-611P, MEAK7, HMGB3P27, SCN4B, TNFRSF10B, HUS1, CAMK2N1, GNB4, RAB8B, ENTPD5, POLR1E, TBC1D2, XRN2, DRG1, PICSAR, GFOD1, TMEM117, GRAMD4, TMEM266, SMURF2, ENSG00000223704, AC012368.1, MZT2B,
HMG20A, CDKN3, FBXO44, HRH3, DYRK2, LHX9, EFCAB13, IFT70A, ZNF611, CYP1B1-AS1, HSCB, SUCLA2, LOC100419684, ANKRD34A, AC242426.2, MRPS24, F8, NAV3, GDPD5, CEMIP, ZIK1, FZD6, PHB1, ENSG00000255000, HTRA3,
PAWR, HSPG2, AC068722.2, CPNE4, PIWIL2, CDH15, DUS3L, RBMS2, RWDD2B, ENSG00000203395, CLUL1, SMARCA2, ENSG00000282501, FSIP1, NHLRC1, LOC100287808, SYDE1, MIR203B, APLN, CSTF2T, HAT1, OGFR, HOXA9, IL24, CFAP410,
SHC2, ATPSCKMT, NPHP3-AS1, HAMP, C1QL3, SLC35D1, HACD1, EXOSC3, PRKG2-AS1, ENSG00000272772, ABCB9, NBPF12, WDFY3, RNU6-44P, MCOLN3, ATN1, LINC00174, SLC67A1, SEL1L3, CHST10, MT-TA, SMN2, KIAA1586, OGA, MESD,
MTND4LP19, ARAP3, SLC37A4, PLOD3, OGFR-AS1, PPP2R5C, PCCA, LINC01671, FBXO2, ENSG00000235549, PPP1R14D, NFE2L2, CASQ2, LY6S-AS1, ENSG00000270440, PPP2R5CP, SMUG1, ZNF426, PRKCQ, AC078846.1, ENSG00000227215, ENSG00000254309, CTNNBIP1, CNKSR3, ACTR10,
GPR160, ENSG00000257808, ENSG00000260641, KBTBD7, MIR6790, KIF22, ENSG00000268163, PACSIN1, SNORA80B, LMF1, ZNF280C, KLF15, LINC02210-CRHR1, ENSG00000217897, POLR3C, LSM12, CDC42EP4, GPRC5D-AS1, TMEM191C, TRAPPC12, GIPC1, LINC01499, INHA, LOC100131041, RP9P,
LOC102724159, R3HDM2-DT, POM121, ENSG00000226419, LBH, AC026458.2, CEBPG, AC020978.4, METTL9, AL031587.4, LOXHD1, DPH7, EPHB3, ZSCAN26, C11orf24, CALHM2, ERAP1, MRPS6, ENSG00000281937, QRICH1, LRRC20, METTL14-DT, ENSG00000228956, SNORA26, POLN,
PHETA1, AC099524.1, LRRC4, LRWD1, ENSG00000260976, CPLANE2, D2HGDH, LOC730098, AIRE, DPH2, ENSG00000280177, MXD4, KCNAB1-AS2, TLCD4-RWDD3, NFKB2, LRCH1, AL451127.1, LIMD2, ENSG00000224086, ENSG00000218475, ENSG00000232879, PGGT1B, ENSG00000258325, ZNF454, CHUK,
SLC23A2, ZMAT4, ZSWIM8, UBE2D2, ENOX2, CDK15, THAP9, CSGALNACT1, GHRH, CCDC80, SF1, RAB11FIP3, CLPS, USP11, JOSD2, ZNF609, ARL4D, DGUOK-AS1, TYRO3, SLC19A4P, PLEC, ENSG00000279572, DHX35, RGS16, ENSG00000231622,
PLA2G4B, LINC01629, DMRTC2, ENSG00000267858, CERS4, AL139035.1, ZNF324, LNPK, ENSG00000218226, RPL32P3, E2F6, TCEANC, CR2, APOBEC3B, SMPD1, GIMAP2, TRMT1L, MTATP6P4, LMOD1, DHTKD1, MIB1, ENSG00000268744, ATOH8, ENSG00000232874, LINC00578,
ENSG00000276058, CD86, FARS2-AS2, HNRNPCP3, SBDSP1, ENSG00000266824, PRKAR2A-AS1, MIR3173, NUDT3, MALT1-AS1, CIDEB, CELSR1, ETV3, ENSG00000251445, MIR3945, PSTK, BAZ2A, ENSG00000213157, ENSG00000247735, GLS2, CDH16, AC013394.1, VWCE, ENSG00000230024, KCNK2,
SETSIP, PEX11A, EIF4E, ID4, SLC22A23, ICA1L, ENSG00000259712, MUS81, LOC124903667, CDK6, TRIM23, TENM4, ENSG00000279176, ENSG00000213210, LYRM9, SDSL, ENSG00000255326, RNY3P4, AL356055.1, MIR4422, ENSG00000260443, ENSG00000186152, GSEC, ZNF140, PLAA,
NELFB, RPL21P7, ENSG00000254789, MAPK8IP2, NPDC1, LRRFIP1, NINJ2-AS1, B3GLCT, KLF1, RO60, OTUB1, ZNF335, ENSG00000231619, AC004754.1, ENSG00000261424, ADAMTS1, ZNF836, LAPTM4B, BMF, MPDU1-AS1, RARA, TSPEAR-AS1, ZNF563, KRT38, RNF38,
MTCYBP23, RPL37AP9, SYT8, SLC16A1, HGFAC, HERC2, LINC00473, TMEM167A, ZNF384, FMN1, NENF, ENSG00000267385, VSIG10L, STAU1, MYL6, ADRA2A, ZNF84, KRT6A, AC026202.2, STX11, ZNF143-AS1, POLR2C, SLC4A11, TAF12, AC022182.1,
TNFRSF10B-AS1, AP006547.1, AC010776.2, ENSG00000159239, APLF, SPICE1, CES2, AC084398.2, ENSG00000246100, CCZ1, RHOBTB3, AL512643.1, CCDC163, LCN8, SEMA6B, AF279873.4, PRH1-PRR4, ENSG00000236054, ENSG00000235537, MIR1224, TSPYL1, NISCH, WHRN, BCL3, CDC42BPA,
FIG4, LINC00163, DTNBP1, ANKS1A, TUBB6, SYT1, H1-8, SERPINA2, WIZ, MMP16, H2AX, IL4I1, ORMDL2, PIWIL4, AC032019.1, COL4A3, AMDHD1, MORF4L1, ZDHHC18, ULK3, SPRY4, NSD3, GMPPA, SACS, GGT7,
ITGA2B, ZIC1, BANP, ENSG00000243802, PTENP1, TTC12-DT, SYCE1L, RRS1, LOC124906140, RNF175, BRF1, ENSG00000250622, AL135960.1, FUT7, MAP4K3, PPP2R2C, ENSG00000272921, DICER1, ENSG00000226465, GPR19, ENSG00000254917, H2AC14, CPSF2, SLX4IP, FOXR1,
IFT57, ENSG00000250325, FAXC, SIM1, CCDC86, HNMT, CPSF1, IL1R1, SCIRT, GOLGA7, KRT222, ENSG00000264066, FKTN-AS1, ENSG00000242387, ZNF827, OIP5-AS1, RNA5SP374, EEF1A1, CEP104, MYLK2, MGRN1, ENSG00000267519, FOXO3, RPL36AP54, ART3,
TAF4B, ENSG00000278083, ENSG00000279530, BTG1, IL6ST, LINC03034, NAXE, IL20, S100A8, GHRL, TAF5, PPP1R15B, RFXANK, AC010761.6, NSMCE3, B3GALT5-AS1, TADA1, ZNF790, AL358933.1, MIR3925, DIS3, STC1, GFM1, TRIM32, SYNE4,
MFF-DT, LOC105373352, GATAD2B, ENSG00000235151, IDNK, RHBG, SMIM10, UBA1, ENSG00000275103, AADACP1, SFXN2, ENSG00000237722, ENSG00000270269, GALNTL6, SGMS1, AC073283.1, ENSG00000266604, CYP1A1, TBC1D19, REC8, ENSG00000259349, NTAN1P3, PBX4, IGHVIII-25-1, ATXN7L1,
XBP1, AC012645.4, SPAG6, CACNG2, NUS1, AC027688.2, WDR47, MYO19, ALKBH3-AS1, VKORC1, SLC17A3, ZNF527, AL591721.1, RHOH, LINC01893, CLCN4, RPL34P1, ENSG00000229931, AC018521.7, MIR1468, SERPINB13, HAUS8P1, EPG5, NUCLEOLIN, LINC00910
